Organism: Saccharomyces cerevisiae S288C
Source: Saccharomyces Genome Database phenotype annotations

Genes whose perturbation gives this phenotype (1):
- SMC6 (DNA repair protein SMC6): conditional, classical genetics, semi-permissive temperature (30°C), frequency of damage-induced interchromosomal heteroallelic recombination and sister chromatid recomb PMID:15010319

Phenotype: mitotic recombination: decreased rate (methyl methanesulfonate)
Parent terms: is a mitotic recombination: decreased rate
